Organism: Mus musculus
Source: MSigDB 2026.2.Mm, Mammalian Phenotype Ontology

Members (5):
Apela, Rasa1, Krit1, Tbx6, Nkx2-5

Gene list: MP_ABNORMAL_INTERSOMITIC_ARTERY_MORPHOLOGY
any structural anomaly of the small branching sprouts of the dorsal aorta that grow across the medial surface of the somite, turn right angles to grow over that surface and then fuse with other sprouts and form the vertebral arteries adjacent to the neural tube; the intersomitic arteries supply the body wall and persist in the adult as the posterior intercostal, subcostal and the lumbar arteries
Exact source: MP:0010662
